decreased mean corpuscular hemoglobin
Mus musculus (genes given as human orthologs), Harmonizome dataset MPO Gene-Phenotype Associations

less than the average levels of hemoglobin contained in an erythrocyte (Mammalian Phenotype Ontology, MP_0005562)

Link: http://www.informatics.jax.org/searches/Phat.cgi?id=MP:0005562
Set type: phenotype
Association: gene-phenotype associations from phenotyping studies of knockout mice
Measurement: association by various assays depending on phenotype

Genes (57):
SLC11A2, SLC38A10, ATP4A, RASA3, KCNE2, ABCD1, MIR144, EXOC6, HBA1, PRKAA1, CLK1, PRKAG1, RAB5C, RHBDF1, AP2A2, IREB2, ERFE, DLG4, EHD1, USP21, AP4E1, GTPBP2, SETMAR, PPP1R15A, HK1,
HEPH, DIP2B, PICALM, SLC40A1, KEL, XBP1, SCARF2, AHSP, RNF10, NSUN2, CLEC10A, LGMN, G6PD, TFRC, GPI, ADD2, SLC20A1, MIR451A, ADD1, ANK1, EPS15, NPRL3, KDM4C, KLF1, ADGRF5,
GHRHR, COL4A5, STEAP3, DBN1, SLC7A1, ARID4A, RETREG3
